# PHDL

Organism: Caenorhabditis elegans
Source: Alliance of Genome Resources curated wild-type expression

The left PHD neuron of the pair of bilateral PHD neurons in a male C. elegans animal.

Genes expressed here (1):
- unc-17 (Vesicular acetylcholine transporter unc-17): (Nematoda Life Stage, in situ reporter) PMID:33378642

Identifier: WBbt:0008631
Synonyms: Phasmid D neuron left
Parent terms: is a PHD
